Curated Gene Ontology annotations of one organism
Evidence codes: IDA direct assay

alpha-pinene biosynthetic process (biological process, GO:0046248)
- CinS1 (Cineole synthase 1, chloroplastic): involved in, IDA PMID:17557809

diterpenoid biosynthetic process (biological process, GO:0016102)
- CYP76AH24 (Ferruginol synthase): involved in, IDA PMID:26020634; involved in, IDA PMID:27703160

green leaf volatile biosynthetic process (biological process, GO:0010597)
- CinS1: involved in, IDA PMID:17557809

monoterpenoid biosynthetic process (biological process, GO:0016099)
- CinS1: involved in, IDA PMID:17557809

1,8-cineole synthase activity (molecular function, GO:0102313)
- CinS1: enables, IDA PMID:17557809

myrcene synthase activity (molecular function, GO:0050551)
- CinS1: enables, IDA PMID:17557809

oxidoreductase activity, acting on paired donors, with incorporation or reduction of molecular oxygen, reduced flavin or flavoprotein as one donor, and incorporation of one atom of oxygen (molecular function, GO:0016712)
- CYP76AH24: enables, IDA PMID:26020634; enables, IDA PMID:27703160

pinene synthase activity (molecular function, GO:0050550)
- CinS1: enables, IDA PMID:17557809

sabinene synthase activity (molecular function, GO:0080015)
- CinS1: enables, IDA PMID:17557809

Organism: Salvia fruticosa
